# uroporphyrinogen decarboxylase activity

Organism: Arabidopsis thaliana
Source: Gene Ontology annotations
Aspect: molecular function
Evidence codes: IEA electronic annotation

Catalysis of the reaction: uroporphyrinogen-III = coproporphyrinogen + 4 CO2.

Genes annotated directly (2):
- HEME1 (Uroporphyrinogen decarboxylase): enables, IEA
- HEME2 (Uroporphyrinogen decarboxylase): enables, IEA

Identifier: GO:0004853
Parent terms: is a carboxy-lyase activity
